Organism: Mus musculus
Source: Enrichr library MGI Mammalian Phenotype 2017
Set type: genes associated with a phenotype

Genes (33):
- Plxnb2 (plexin B2)
- Lig4 (ligase IV, DNA, ATP-dependent)
- Scube1 (signal peptide, CUB domain, EGF-like 1)
- Col2a1 (collagen, type II, alpha 1)
- S1pr1 (sphingosine-1-phosphate receptor 1)
- Pgap1 (post-GPI attachment to proteins 1)
- Sox3 (SRY (sex determining region Y)-box 3)
- Smarcc1 (SWI/SNF related BAF chromatin remodeling complex subunit C1)
- Ift88 (intraflagellar transport 88)
- Zic5 (zinc finger protein of the cerebellum 5)
- Ndst1 (N-deacetylase/N-sulfotransferase (heparan glucosaminyl) 1)
- Sim1 (single-minded family bHLH transcription factor 1)
- Fuz (fuzzy planar cell polarity protein)
- Naglu (alpha-N-acetylglucosaminidase (Sanfilippo disease IIIB))
- Zic3 (zinc finger protein of the cerebellum 3)
- Mapk8ip3 (mitogen-activated protein kinase 8 interacting protein 3)
- Xrcc6 (X-ray repair cross complementing 6)
- Psen1 (presenilin 1)
- Ift172 (intraflagellar transport 172)
- Otx2 (orthodenticle homeobox 2)
- Mecom (MDS1 and EVI1 complex locus)
- Patz1 (POZ (BTB) and AT hook containing zinc finger 1)
- Nog (noggin)
- Aspa (aspartoacylase)
- Otp (orthopedia homeobox)
- Msx1 (msh homeobox 1)
- Pax2 (paired box 2)
- Mtor (mechanistic target of rapamycin kinase)
- Casp3 (caspase 3)
- Tiam1 (T cell lymphoma invasion and metastasis 1)
- Nkx2-1 (NK2 homeobox 1)
- Mycbp2 (MYC binding protein 2, E3 ubiquitin protein ligase)
- Cit (citron)

Gene list: MP:0000830 abnormal diencephalon morphology
